Curated gene-disease associations, DisGeNET
Organism: Homo sapiens
Each line gives the genes, then the name.

RAD50, MRE11 -> Nijmegen Breakage Syndrome-Like Disorder
HHAT -> Nivelon Nivelon Mabille syndrome
CDH5, CTNNB1, JUP -> No-Reflow Phenomenon
RAI1 -> Nocturnal Eating-Drinking Syndrome
C9 -> Nodular Elastoidosis
KLHDC8B -> Nodular Sclerosis Classical Hodgkin Lymphoma
USP6, MYH9 -> Nodular fasciitis
RPGRIP1 -> Non-Fatigable Positional Nystagmus
MEN1, AIP -> Non-Functioning Pituitary Gland Neoplasm
TAZ -> Non-compaction cardiomyopathy
BRAF -> Nongerminomatous Germ Cell Tumor
GLDC, AMT, GCSH -> Nonketotic Hyperglycinemia
F2, F5 -> Nonocclusive Mesenteric Ischemia
LZTR1 -> Noonan Syndrome 2
SOS1 -> Noonan Syndrome 4
RAF1 -> Noonan Syndrome 5
NRAS -> Noonan Syndrome 6
ABHD12 -> Normal serum phytanic and pristanic acid
NDP -> Norrie disease
DHS6S1 -> North Carolina macular dystrophy
CLN8 -> Northern epilepsy syndrome
MMP2 -> Nose Neoplasms
RSPH4A -> Nose symptoms
NRL -> Nyctalopia
FRMD7 -> Nystagmus 1, congenital, X- linked
GPR143, RARS1, ABHD12 -> Nystagmus, CTCAE 3.0
GPR143, RARS1, ABHD12 -> Nystagmus, CTCAE 5.0
PAX6 -> O'Donnell Pappas syndrome
SH2B1 -> OBESITY, SUSCEPTIBILITY TO
RP1L1 -> OCCULT MACULAR DYSTROPHY
ALPL -> ODONTOHYPOPHOSPHATASIA (disorder)
GRK1 -> OGUCHI DISEASE 2
CSNK2A1 -> OKUR-CHUNG NEURODEVELOPMENTAL SYNDROME
ZP1, ZP2, ZP3 -> OOCYTE MATURATION DEFECT 1
TUBB8 -> OOCYTE MATURATION DEFECT 2
ZP3, ZP2, ZP1 -> OOCYTE MATURATION DEFECT 3
PATL2 -> OOCYTE MATURATION DEFECT 4
MYF5 -> OPHTHALMOPLEGIA, EXTERNAL, WITH RIB AND VERTEBRAL ANOMALIES
OPA1 -> OPTIC ATROPHY 1 AND DEAFNESS
RTN4IP1 -> OPTIC ATROPHY 10 WITH OR WITHOUT ATAXIA, MENTAL RETARDATION, AND SEIZURES
